# bile acid-gated sodium channel activity

Organism: Macaca mulatta
Source: Gene Ontology annotations
Aspect: molecular function
Evidence codes: IEA electronic annotation

Enables the transmembrane transfer of a sodium ion by a channel that opens when bile acid has been bound by the channel complex or one of its constituent parts.

Genes annotated directly (1):
- ASIC5 (acid sensing ion channel subunit family member 5): enables, IEA

Identifier: GO:0160228
Parent terms: is a sodium channel activity
